PEHO-like syndrome
Homo sapiens, Orphanet rare diseases and associated genes

PEHO-like syndrome is a rare, genetic neurological disease characterized by progressive encephalopathy, early-onset seizures with a hypsarrhythmic pattern, facial and limb edema, severe hypotonia, early arrest of psychomotor development and craniofacial dysmorphism (evolving microcephaly, narrow forehead, short nose, prominent auricles, open mouth, micrognathia), in the absence of neuro-ophthalmic or neuroradiologic findings. Poor visual responsiveness, growth failure and tapering fingers are also associated.

Identifier: ORPHA:99807
Parent terms: is a Disorder with multisystemic involvement and primary lymphedema; is a Monogenic disease with epilepsy

Associated genes (1):
- CCDC88A (coiled-coil and HOOK domain protein 88A): disease-causing germline mutation(s) (loss of function), PMID:26917597
